Organism: Bos taurus
Source: Gene Ontology annotations
Aspect: cellular component
Evidence codes: IBA biological aspect of ancestor

Genes annotated directly: part of, IBA (10):
- HBM (hemoglobin subunit mu)
- LOC107131172 (hemoglobin fetal subunit beta-like)
- E1BAP8
- HBA (hemoglobin, alpha 2)
- HBZ (hemoglobin subunit zeta)
- HBB (hemoglobin, beta)
- HBE1 (hemoglobin, epsilon 1)
- HBE4 (hemoglobin, beta, epsilon 4)
- HBE2 (globin, beta, epsilon 2)
- HBG (hemoglobin, gamma)

GO term: haptoglobin-hemoglobin complex
A protein complex formed by the stable binding of a haptoglobin to hemoglobin.
Identifier: GO:0031838
Parent terms: is a protein-containing complex
